Set: regulation of dendrite development
Species: Homo sapiens
Database: Harmonizome dataset GO Biological Process Annotations 2025
Description: Any process that modulates the frequency, rate or extent of dendrite development. (Gene Ontology, GO_0050773)
Link: http://amigo.geneontology.org/amigo/term/GO:0050773
Set type: biological process
Association: gene-biological process associations from curated gene annotations
Measurement: association by literature curation

Genes (44):
- DAB2IP (DAB2 interacting protein)
- NEDD4L (NEDD4 like E3 ubiquitin protein ligase)
- BCL11A (BCL11 transcription factor A)
- KIAA0319 (KIAA0319)
- NSMF (NMDA receptor synaptonuclear signaling and neuronal migration factor)
- SEMA4D (semaphorin 4D)
- RAP2A (RAP2A, member of RAS oncogene family)
- PTN (pleiotrophin)
- SDC2 (syndecan 2)
- SMAD1 (SMAD family member 1)
- BMPR1A (bone morphogenetic protein receptor type 1A)
- ZDHHC15 (zDHHC palmitoyltransferase 15)
- KNDC1 (kinase non-catalytic C-lobe domain containing 1)
- BMP5 (bone morphogenetic protein 5)
- MARK1 (microtubule affinity regulating kinase 1)
- MFSD2A (MFSD2 lysolipid transporter A, lysophospholipid)
- GSK3B (glycogen synthase kinase 3 beta)
- MGARP (mitochondria localized glutamic acid rich protein)
- LRP8 (LDL receptor related protein 8)
- BMP7 (bone morphogenetic protein 7)
- ZNF296 (zinc finger protein 296)
- SARM1 (sterile alpha and TIR motif containing 1)
- VLDLR (very low density lipoprotein receptor)
- DBN1 (drebrin 1)
- CDKL5 (cyclin dependent kinase like 5)
- COBL (cordon-bleu WH2 repeat protein)
- NEDD4 (NEDD4 E3 ubiquitin protein ligase)
- SEZ6 (seizure related 6 homolog)
- CHRNA3 (cholinergic receptor nicotinic alpha 3 subunit)
- PACSIN1 (protein kinase C and casein kinase substrate in neurons 1)
- CAMSAP2 (calmodulin regulated spectrin associated protein family member 2)
- TNIK (TRAF2 and NCK interacting kinase)
- LZTS1 (leucine zipper tumor suppressor 1)
- RTN4IP1 (reticulon 4 interacting protein 1)
- KHDC3L (KH domain containing 3 like, subcortical maternal complex member)
- ALK (ALK receptor tyrosine kinase)
- RAB17 (RAB17, member RAS oncogene family)
- ADGRB3 (adhesion G protein-coupled receptor B3)
- HECW2 (HECT, C2 and WW domain containing E3 ubiquitin protein ligase 2)
- CHRNB2 (cholinergic receptor nicotinic beta 2 subunit)
- HECW1 (HECT, C2 and WW domain containing E3 ubiquitin protein ligase 1)
- CSMD3 (CUB and Sushi multiple domains 3)
- CAMK1D (calcium/calmodulin dependent protein kinase ID)
- DCC (DCC netrin 1 receptor)
